GO Biological Process Annotations
Organism: Homo sapiens
Source: Harmonizome
curated annotations of genes with biological processes

## regulation of cell proliferation involved in heart valve morphogenesis
Any process that modulates the rate, frequency or extent of cell proliferation that contributes to the shaping of a heart valve. (Gene Ontology, GO_0003250)
Genes: SMAD4

## positive regulation of translational initiation in response to stress
Any process that activates or increases the frequency, rate or extent of translation initiation as a result of a stimulus indicating the organism is under stress. (Gene Ontology, GO_0032058)
Genes: PPP1R15A

## chemorepulsion involved in embryonic olfactory bulb interneuron precursor migration
The creation and reception of signals that guide olfactory bulb interneuron precursors down concentration gradients towards the olfactory bulb. (Gene Ontology, GO_0021834)
Genes: SLIT1, SLIT2, SLIT3

## positive regulation of smooth muscle cell apoptotic process
Any process that activates or increases the frequency, rate, or extent of smooth muscle cell apoptotic process. (Gene Ontology, GO_0034393)
Genes: COA8, CDKN2A, IFNG, IL12A, IL12B

## positive regulation of hippo signaling
Any process that activates or increases the frequency, rate or extent of hippo signaling. (Gene Ontology, GO_0035332)
Genes: SOX11

## positive regulation of canonical wnt signaling pathway involved in controlling type b pancreatic cell proliferation
Any process that activates or increases the frequency, rate or extent of canonical Wnt signaling pathway modulating the rate or frequency of pancreatic B cell proliferation. (Gene Ontology, GO_2000081)
Genes: WNT3A

## mesenchymal smoothened signaling pathway involved in prostate gland development
The series of molecular signals generated as a consequence of activation of the transmembrane Smoothened-type protein in the mesenchymal cells of the prostate that contribute to the progression of the prostate over time. This process contributes to lung development. (Gene Ontology, GO_0060783)
Genes: SHH

## positive regulation of mitotic cell cycle spindle assembly checkpoint
Any process that increases the rate, frequency, or extent of the mitotic cell cycle spindle assembly checkpoint, a cell cycle checkpoint that delays the metaphase/anaphase transition of a mitotic nuclear division until the spindle is correctly assembled and chromosomes are attached to the spindle. (Gene Ontology, GO_0090267)
Genes: DYNC1LI1, GEN1, MAD2L1, PCID2, TPR, XRCC3

## regulation of auditory receptor cell differentiation
Any process that modulates the frequency, rate or extent of auditory hair cell differentiation. (Gene Ontology, GO_0045607)
Genes: ATOH1, DLL1, HES1, HEY2

## negative regulation of cell differentiation involved in embryonic placenta development
Any process that decreases the rate, frequency or extent of cell differentiation that contributes to the progression of the placenta over time, from its initial condition to its mature state. (Gene Ontology, GO_0060806)
Genes: SNAI1

## positive regulation of phosphorylation of rna polymerase ii c-terminal domain
Any process that activates or increases the frequency, rate or extent of phosphorylation of RNA polymerase II C-terminal domain. (Gene Ontology, GO_1901409)
Genes: CCNK

## negative regulation of metanephric glomerular mesangial cell proliferation
Any process that decreases the frequency, rate or extent of metanephric glomerular mesangial cell proliferation. (Gene Ontology, GO_0072302)
Genes: WT1

## positive regulation of early endosome to late endosome transport
Any process that activates or increases the frequency, rate or extent of early endosome to late endosome transport. (Gene Ontology, GO_2000643)
Genes: DAB2, MTMR2, PTPN23, RAB21

## negative regulation of insulin secretion involved in cellular response to glucose stimulus
Any process that decreases the frequency, rate or extent of the regulated release of insulin that contributes to the response of a cell to glucose. (Gene Ontology, GO_0061179)
Genes: ADRA2A, FKBP1B, HMGCR, NDUFAF2, PIM3, UCP2

## regulation of plasma membrane long-chain fatty acid transport
Any process that modulates the rate, frequency or extent of plasma membrane long-chain fatty acid transport. Plasma membrane long-chain fatty acid transport is the directed movement of long-chain fatty acids across the plasma membrane. A long-chain fatty acid is a fatty acid with a chain length between C13 and C22. (Gene Ontology, GO_0010746)
Genes: ACSL6, AKT1, AKT2, IRS2, THBS1

## regulation of rna polymerase ii regulatory region sequence-specific dna binding
Any process that modulates the frequency, rate or extent of RNA polymerase II regulatory region sequence-specific DNA binding. (Gene Ontology, GO_1903025)
Genes: DDIT3, HAND1

## regulation of atrial cardiac muscle cell membrane repolarization
Any process that modulates the establishment or extent of a membrane potential in the polarizing direction towards the resting potential in an atrial cardiomyocyte. (Gene Ontology, GO_0060372)
Genes: CACNA1D, KCNA5, KCNE5, KCNQ1, NPPA, SCN5A

## induction by organism of defense response of other organism involved in symbiotic interaction
The activation by an organism of the defense response of a second organism, where the two organisms are in a symbiotic interaction. (Gene Ontology, GO_0052251)
Genes: SLC25A6, TGFB1, TLR2

## negative regulation of low-density lipoprotein particle receptor biosynthetic process
Any process that stops, prevents, or reduces the frequency, rate or extent of the chemical reactions and pathways resulting in the formation of low-density lipoprotein particle receptors. (Gene Ontology, GO_0045715)
Genes: ADIPOQ, ITGAV, ITGB3

## entry of organism into cell of other organism by promotion of phagocytosis in other organism involved in symbiotic interaction
The invasion by an organism of a cell of a second organism by utilizing the second organism's phagocytosis mechanism, where the two organisms are in a symbiotic interaction. (Gene Ontology, GO_0052370)
Genes: ITGAV

## negative regulation of translational initiation by iron
Any process involving iron that stops, prevents or reduces the rate of translational initiation. (Gene Ontology, GO_0045993)
Genes: EIF2AK1

## lamellipodium assembly involved in ameboidal cell migration
Formation of a lamellipodium, a thin sheetlike extension of the surface of a migrating cell that contributes to the directed self propelled movement of a cell. (Gene Ontology, GO_0003363)
Genes: SRGAP2

## proteasome regulatory particle assembly
The aggregation, arrangement and bonding together of a mature, active proteasome regulatory particle complex. (Gene Ontology, GO_0070682)
Genes: DTHD1, PSMD10, PSMD5, PSMD9

## regulation of cell proliferation in bone marrow
A process that modulates the frequency, rate or extent of cell proliferation in the bone marrow. (Gene Ontology, GO_0071863)
Genes: LEF1, MEF2C

## positive regulation of b cell apoptotic process
Any process that activates or increases the frequency, rate, or extent of B cell apoptotic process. (Gene Ontology, GO_0002904)
Genes: BAX, FNIP1, IL10

## coronary vein morphogenesis
The process in which the anatomical structures of veins of the heart are generated and organized. (Gene Ontology, GO_0003169)
Genes: NOTCH1, VEGFA

## positive regulation of myeloid cell apoptotic process
Any process that activates or increases the frequency, rate, or extent of myeloid cell apoptotic process. (Gene Ontology, GO_0033034)
Genes: ADIPOQ, ANXA1, CDKN2A, HCAR2, MEF2C, SIRT1

## specification of ureteric bud anterior/posterior symmetry
The establishment of the ureteric bud such that there is a similar arrangement in form and relationship of parts along its anterior/posterior axis. (Gene Ontology, GO_0072100)
Genes: BMP4

## positive regulation of calcineurin-nfat signaling cascade
Any process that activates or increases the frequency, rate or extent of signaling via the calcineurin-NFAT signaling cascade. (Gene Ontology, GO_0070886)
Genes: AKAP6, CHP2, CIB1, IGF1, LMCD1, SLC9A1

## regulation of vacuole fusion, non-autophagic
Any process that modulates the frequency, rate or extent of the fusion of two vacuole membranes to form a single vacuole. (Gene Ontology, GO_0032889)
Genes: VPS16

